Disease: Uruguay faciocardiomusculoskeletal syndrome
Species: Danio rerio
Database: Alliance of Genome Resources disease annotations
Description: A syndrome characterized by distinctive facial appearance, muscular hypertrophy, and cardiac ventricular hypertrophy that has material basis in hemizygous mutation in the FHL1 gene on chromosome Xq26.3.
Identifier: DOID:0112148
Synonyms: faciocardiomusculoskeletal syndrome, Uruguay type; FCMSU
Parent terms: is a cardiomyopathy; is a muscular disease; is a syndrome; is a Facies; is a Multiple Abnormalities
Evidence codes: IEA electronic annotation

Associated genes (2):
- fhl1a (four and a half LIM domains 1a): implicated via orthology, IEA based on FHL1 (Hsa)
- fhl1b (four and a half LIM domains 1b): implicated via orthology, IEA based on FHL1 (Hsa)
